Organism: Mus musculus
Source: miEAA, NPInter precursor

microRNAs (2):
- mmu-mir-125a
- mmu-mir-125b-1

microRNA set: Extl2
